# regulatory ncRNA-mediated gene silencing

Organism: Candida albicans SC5314
Source: Gene Ontology annotations
Aspect: biological process
Evidence codes: IBA biological aspect of ancestor; IEA electronic annotation

A process in which an regulatory non-coding RNA molecule reduces expression of target genes. This can occur pre-transcriptionally by assembly of heterochromatin and prevention of transcription or co- or post-transcriptionally by targeting RNAs for degradation or by interfering with splicing or translation. This process starts once the inhibitory RNA molecule has been transcribed, and includes processing of the RNA such as cleavage, modifications, transport from the nucleus to the cytoplasm, loading onto the RISC complex, and the effect on transcription or translation.

Genes annotated directly (2):
- AGO1 (Ago1p): involved in, IBA
- CAALFM_CR09330CA (uncharacterized protein): acts upstream of or within, IEA

Further genes annotated to more specific terms (8):
CAALFM_C101590CA CAALFM_C105750CA CAALFM_C602310WA CGA1 DCR1 HSP90 POL2 YDJ1

Identifier: GO:0031047
Synonyms: RNA-dependent gene silencing
Parent terms: is a negative regulation of gene expression
Child terms with annotated genes: regulatory ncRNA-mediated heterochromatin formation (7); regulatory ncRNA-mediated post-transcriptional gene silencing (2); regulatory ncRNA processing (1)
